microRNA set: intracellular glutamate homeostasis (GO:0090461)
Species: Homo sapiens
Database: miEAA, GO Annotations indirect mature

microRNAs (17):
- hsa-miR-1295b-5p
- hsa-miR-17-5p
- hsa-miR-1912-3p
- hsa-miR-23a-3p
- hsa-miR-3130-5p
- hsa-miR-320a-3p
- hsa-miR-335-5p
- hsa-miR-4287
- hsa-miR-4469
- hsa-miR-4482-5p
- hsa-miR-4685-3p
- hsa-miR-548c-3p
- hsa-miR-5591-3p
- hsa-miR-6867-3p
- hsa-miR-7-5p
- hsa-miR-7113-3p
- hsa-miR-92a-3p
